# Multifocal hyperintensity of cerebral white matter on MRI

Organism: Homo sapiens
Source: Human Phenotype Ontology gene annotations

An abnormal area of increased brightness (hyperintensity) that occurs in several distinct areas.

Genes with this phenotype in their diseases (3):
- GAA (alpha glucosidase): Glycogen storage disease due to acid maltase deficiency, infantile onset (ORPHA:308552, very frequent)
- NOTCH3 (notch receptor 3): CADASIL (ORPHA:136, very frequent)
- PUS3 (pseudouridine synthase 3): Severe growth deficiency-strabismus-extensive dermal melanocytosis-intellectual disability syndrome (ORPHA:488627, occasional)

Identifier: HP:0040329
Parent terms: is a Multifocal cerebral white matter abnormalities; is a Hyperintensity of cerebral white matter on MRI
